# endopeptidase activity (GO:0004175)

Organism: Drosophila melanogaster
Source: FlyEnrichr library GO Molecular Function 2018
Set type: genes annotated to a Gene Ontology molecular function

Genes (139):
- Prosalpha4 (Proteasome alpha4 subunit)
- CG18563 (uncharacterized protein)
- CG5355 (uncharacterized protein)
- CG9733 (uncharacterized protein)
- Prosalpha3 (Proteasome alpha3 subunit)
- CG18557 (uncharacterized protein)
- CG5390 (uncharacterized protein)
- rho-7 (rhomboid-7)
- CG17234 (uncharacterized protein)
- CtsK2 (Cathepsin K2)
- Jon66Cii (Jonah 66Cii)
- CG10764 (uncharacterized protein)
- Np (Notopleural)
- CG10041 (uncharacterized protein)
- CG2528 (uncharacterized protein)
- Prosbeta4R2 (Proteasome beta4 subunit-related 2)
- CG9737 (uncharacterized protein)
- CG32277 (uncharacterized protein)
- Jon99Cii (Jonah 99Cii)
- grass (Gram-positive Specific Serine protease)
- CG3650 (uncharacterized protein)
- Prosbeta2R1 (Proteasome beta2 subunit-related 1)
- CG1304 (uncharacterized protein)
- CG11396 (uncharacterized protein)
- teq (Tequila)
- CG4053 (uncharacterized protein)
- CG8172 (uncharacterized protein)
- CG4613 (uncharacterized protein)
- Kul (Kuzbanian-like)
- CG17571 (uncharacterized protein)
- CG14780 (uncharacterized protein)
- CG34458 (uncharacterized protein)
- S2P (site-2 protease)
- CG32270 (uncharacterized protein)
- CG8170 (uncharacterized protein)
- Acer (Angiotensin-converting enzyme-related)
- psh (persephone)
- CG40160 (uncharacterized protein)
- Dronc (Death regulator Nedd2-like caspase)
- CG10405 (uncharacterized protein)
- intr (intrepid)
- yip7 (yippee interacting protein 7)
- CG33159 (uncharacterized protein)
- CG14642 (uncharacterized protein)
- CG33127 (uncharacterized protein)
- CG30414 (uncharacterized protein)
- CG16749 (uncharacterized protein)
- CG16710 (uncharacterized protein)
- CG7432 (uncharacterized protein)
- Prosalpha6 (Proteasome alpha6 subunit)
- Jon25Biii (Jonah 25Biii)
- CG11836 (uncharacterized protein)
- CG7791 (uncharacterized protein)
- Jon74E (Jonah 74E)
- CG9294 (uncharacterized protein)
- Prosalpha2 (Proteasome alpha2 subunit)
- CG8299 (uncharacterized protein)
- CG11912 (uncharacterized protein)
- CG9649 (uncharacterized protein)
- CG5909 (uncharacterized protein)
- Ser12 (Serine protease 12)
- CG17239 (uncharacterized protein)
- CG6337 (uncharacterized protein)
- Jon65Ai (Jonah 65Ai)
- Ser8 (Ser8)
- Strica (Ser/Thr-rich caspase)
- aph-1 (anterior pharynx defective 1)
- lambdaTry (lambdaTry)
- Jon66Ci (Jonah 66Ci)
- Decay (Death executioner caspase related to Apopain/Yama)
- CG1773 (uncharacterized protein)
- epsilonTry (epsilonTrypsin)
- Ser6 (Serine protease 6)
- Try29F (Trypsin 29F)
- aqrs (aquarius)
- thetaTry (thetaTrypsin)
- Ser7 (Ser7)
- Dcp-1 (Death caspase-1)
- CG11841 (uncharacterized protein)
- CG32271 (uncharacterized protein)
- deltaTry (deltaTrypsin)
- CG14990 (uncharacterized protein)
- Jon25Bii (Jonah 25Bii)
- CtsL2 (Cathepsin L2)
- CG8738 (uncharacterized protein)
- Prosbeta2R2 (Proteasome beta2 subunit-related 2)
- CG5246 (uncharacterized protein)
- Prosalpha1 (Proteasome alpha1 subunit)
- betaTry (betaTrypsin)
- CG31681 (uncharacterized protein)
- CG6462 (uncharacterized protein)
- CG14760 (uncharacterized protein)
- Drice (Death related ICE-like caspase)
- Swim (Secreted Wg-interacting molecule)
- CG5255 (uncharacterized protein)
- CG11911 (uncharacterized protein)
- SPH93 (Serine protease homolog 93)
- CG33160 (uncharacterized protein)
- modSP (modular serine protease)
- CG6592 (uncharacterized protein)
- Psn (Presenilin)
- CG8728 (uncharacterized protein)
- Meltrin (meltrin)
- etaTry (etaTrypsin)
- Hayan (hayan)
- CG34130 (uncharacterized protein)
- CG17242 (uncharacterized protein)
- CG11037 (uncharacterized protein)
- CG4927 (uncharacterized protein)
- kuz (kuzbanian)
- spirit (Serine Protease Immune Response Integrator)
- Rpn1 (Regulatory particle non-ATPase 1)
- cathD (cathepsin D)
- CG17134 (uncharacterized protein)
- Sb (Stubble)
- CtsL4 (Cathepsin L4)
- Prosalpha5 (Proteasome alpha5 subunit)
- Jon99Ci (Jonah 99Ci)
- CG11842 (uncharacterized protein)
- Prosbeta4R1 (Proteasome beta4 subunit-related 1)
- Corin (corin)
- CG7542 (uncharacterized protein)
- CG11843 (uncharacterized protein)
- ea (easter)
- CG14892 (uncharacterized protein)
- CG13430 (uncharacterized protein)
- CtsB (Cathepsin B)
- Prosalpha7 (Proteasome alpha7 subunit)
- CG31219 (uncharacterized protein)
- Rpn2 (Regulatory particle non-ATPase 2)
- CG4815 (uncharacterized protein)
- CG34129 (uncharacterized protein)
- tpr (tracheal-prostasin)
- sphe (spheroide)
- stl (stall)
- CG17475 (uncharacterized protein)
- CG8870 (uncharacterized protein)
- iotaTry (iotaTrypsin)
- CG9631 (uncharacterized protein)
